Gene set: enzyme linked receptor protein signaling pathway (GO:0007167)
Species: Caenorhabditis elegans
Database: WormEnrichr library GO Biological Process 2018
Set type: genes annotated to a Gene Ontology biological process

Genes (48):
R11E3.1 C25A8.5 Y52D5A.2 R05H5.4 frk-1 trk-1 gcy-18 K09B11.5 src-1 F23C8.7 abl-1 kin-21 gcy-8 W01B6.5 Y47G6A.5 Y69E1A.3 src-2 shc-1 csk-1 T25B9.4 kin-5 F59A3.8 ZC581.7 gcy-23 F26E4.5
kin-32 T25B9.5 T06C10.3 kin-24 C35E7.10 kin-6 C55C3.4 Y43C5B.2 kin-14 rol-3 Y116A8C.24 ZK622.1 C34E11.2 spe-8 ark-1 F57B9.8 kin-26 nipi-4 C18H7.4 Y38H6C.20 daf-11 T21G5.1 F22B3.8
